Relations of Homo sapiens CDRT15 in curated interaction databases, through Pathway Commons

CDRT15 interacts with CDRT15L2 (IntAct/BioGRID) [PMID 26186194, 28514442, 33961781]; DCAF11 (BioGRID) [PMID 26186194]; DPY19L1 (IntAct/BioGRID) [PMID 26186194, 28514442, 33961781]; IFI30 (BioGRID) [PMID 26186194, 33961781]; MAP4K5 (IntAct/BioGRID) [PMID 26186194, 28514442, 33961781]; NRDC (IntAct/BioGRID) [PMID 28514442, 33961781]; NUDT8 (IntAct/BioGRID) [PMID 26186194, 28514442, 33961781]; PMPCA (BioGRID) [PMID 26186194]; PMPCB (BioGRID) [PMID 26186194].